GO term: positive regulation of collateral sprouting of injured axon
Species: Mus musculus
Database: Gene Ontology annotations
Description: Any process that activates, maintains or increases the rate of collateral sprouting of an injured axon.
Identifier: GO:0048694
Synonyms: up regulation of collateral sprouting of injured axon; up-regulation of collateral sprouting of injured axon; upregulation of collateral sprouting of injured axon
Parent terms: is a positive regulation of collateral sprouting; is a positive regulation of sprouting of injured axon; is a regulation of collateral sprouting of injured axon
Regulates: positively regulates collateral sprouting of injured axon
Aspect: biological process
Evidence codes: IMP mutant phenotype; ISO sequence orthology

Genes annotated directly (2):
- Lrp1 (low density lipoprotein receptor-related protein 1): involved in, ISO
- Rtn4 (reticulon 4): acts upstream of or within, IMP PMID:12718855
